# PMC4659438 F4

Organism: Homo sapiens
Source: Enrichr library PFOCR Pathways 2023
Set type: genes read from a pathway figure of a published paper
Resource: https://pfocr.wikipathways.org/

Genes (10):
ICAM1, VCAM1, TCN1, C5, VWF, TNF, TRF, ACE, APC, TF

Study: PMC4659438
